# morpholines

Organism: Homo sapiens
Source: Harmonizome dataset Phosphosite Textmining Biological Term Annotations
Set type: biological term
Association: protein-biological term associations by occurrence of biological term in abstracts of publications describing phosphosite on protein
Measurement: association by text-mining

Any compound containing morpholine as part of its structure. (Chemical Entities of Biological Interest Ontology, CHEBI_38785)

Genes (108):
- EIF4B (eukaryotic translation initiation factor 4B)
- CHUK (component of inhibitor of nuclear factor kappa B kinase complex)
- PAWR (pro-apoptotic WT1 regulator)
- ACE (angiotensin I converting enzyme)
- MAPK14 (mitogen-activated protein kinase 14)
- RAF1 (Raf-1 proto-oncogene, serine/threonine kinase)
- VAV2 (vav guanine nucleotide exchange factor 2)
- ALK (ALK receptor tyrosine kinase)
- EIF2B5 (eukaryotic translation initiation factor 2B subunit epsilon)
- PPP1R14A (protein phosphatase 1 regulatory inhibitor subunit 14A)
- CDKN1B (cyclin dependent kinase inhibitor 1B)
- EIF4E (eukaryotic translation initiation factor 4E)
- IGFBP3 (insulin like growth factor binding protein 3)
- MAP2K1 (mitogen-activated protein kinase kinase 1)
- NOS3 (nitric oxide synthase 3)
- ERBB2 (erb-b2 receptor tyrosine kinase 2)
- RPS6KB1 (ribosomal protein S6 kinase B1)
- PRKAA1 (protein kinase AMP-activated catalytic subunit alpha 1)
- ADRB2 (adrenoceptor beta 2)
- IL16 (interleukin 16)
- PDPK1 (3-phosphoinositide dependent protein kinase 1)
- MYL12B (myosin light chain 12B)
- IFI16 (interferon gamma inducible protein 16)
- TRPV1 (transient receptor potential cation channel subfamily V member 1)
- TRIM28 (tripartite motif containing 28)
- ITPR1 (inositol 1,4,5-trisphosphate receptor type 1)
- STAT1 (signal transducer and activator of transcription 1)
- LCK (LCK proto-oncogene, Src family tyrosine kinase)
- RPLP2 (ribosomal protein lateral stalk subunit P2)
- CHEK2 (checkpoint kinase 2)
- EIF4EBP1 (eukaryotic translation initiation factor 4E binding protein 1)
- ATR (ATR checkpoint kinase)
- CFL1 (cofilin 1)
- MAPK3 (mitogen-activated protein kinase 3)
- ETS2 (ETS proto-oncogene 2, transcription factor)
- RET (ret proto-oncogene)
- RAC1 (Rac family small GTPase 1)
- PRKCZ (protein kinase C zeta)
- CCND1 (cyclin D1)
- EZH2 (enhancer of zeste 2 polycomb repressive complex 2 subunit)
- STAT5B (signal transducer and activator of transcription 5B)
- PIK3CD (phosphatidylinositol-4,5-bisphosphate 3-kinase catalytic subunit delta)
- H2AX (H2A.X variant histone)
- SLC12A3 (solute carrier family 12 member 3)
- MDM2 (MDM2 proto-oncogene)
- MTOR (mechanistic target of rapamycin kinase)
- MET (MET proto-oncogene, receptor tyrosine kinase)
- CHEK1 (checkpoint kinase 1)
- STAT3 (signal transducer and activator of transcription 3)
- GSK3B (glycogen synthase kinase 3 beta)
- RAD9A (RAD9 checkpoint clamp component A)
- CDKN1A (cyclin dependent kinase inhibitor 1A)
- RPS6KA1 (ribosomal protein S6 kinase A1)
- CNR1 (cannabinoid receptor 1)
- AKT1 (AKT serine/threonine kinase 1)
- AKT2 (AKT serine/threonine kinase 2)
- BRAF (B-Raf proto-oncogene, serine/threonine kinase)
- ZAP70 (zeta chain of T cell receptor associated protein kinase 70)
- RPS6 (ribosomal protein S6)
- ERBB3 (erb-b2 receptor tyrosine kinase 3)
- MAPK1 (mitogen-activated protein kinase 1)
- NR3C1 (nuclear receptor subfamily 3 group C member 1)
- ESR1 (estrogen receptor 1)
- ATM (ATM serine/threonine kinase)
- PTK2 (protein tyrosine kinase 2)
- CTNNB1 (catenin beta 1)
- FOXO1 (forkhead box O1)
- INSR (insulin receptor)
- IKBKB (inhibitor of nuclear factor kappa B kinase subunit beta)
- FOXO3 (forkhead box O3)
- PIM1 (Pim-1 proto-oncogene, serine/threonine kinase)
- JUN (Jun proto-oncogene, AP-1 transcription factor subunit)
- BCL2L11 (BCL2 like 11)
- JAK2 (Janus kinase 2)
- PRKCD (protein kinase C delta)
- GNAI2 (G protein subunit alpha i2)
- TP53 (tumor protein p53)
- IKBKG (inhibitor of nuclear factor kappa B kinase regulatory subunit gamma)
- MAP2K4 (mitogen-activated protein kinase kinase 4)
- SMAD1 (SMAD family member 1)
- EPOR (erythropoietin receptor)
- LAT (linker for activation of T cells)
- SMAD5 (SMAD family member 5)
- CREB1 (cAMP responsive element binding protein 1)
- H2BC3 (H2B clustered histone 3)
- PRKCI (protein kinase C iota)
- PTEN (phosphatase and tensin homolog)
- STK4 (serine/threonine kinase 4)
- NFKBIA (NFKB inhibitor alpha)
- GSK3A (glycogen synthase kinase 3 alpha)
- IRS1 (insulin receptor substrate 1)
- RELA (RELA proto-oncogene, NF-kB subunit)
- BAD (BCL2 associated agonist of cell death)
- SRC (SRC proto-oncogene, non-receptor tyrosine kinase)
- PIK3R1 (phosphoinositide-3-kinase regulatory subunit 1)
- SYTL1 (synaptotagmin like 1)
- PRKDC (protein kinase, DNA-activated, catalytic subunit)
- EP300 (EP300 lysine acetyltransferase)
- RNF11 (ring finger protein 11)
- EGFR (epidermal growth factor receptor)
- BAX (BCL2 associated X, apoptosis regulator)
- KCNJ11 (potassium inwardly rectifying channel subfamily J member 11)
- STAT5A (signal transducer and activator of transcription 5A)
- SHC1 (SHC adaptor protein 1)
- SGK1 (serum/glucocorticoid regulated kinase 1)
- AR (androgen receptor)
- RB1 (RB transcriptional corepressor 1)
- POLR2A (RNA polymerase II subunit A)
